Organism: Mus musculus
Source: miEAA, miRTarBase mature

microRNAs (10):
- mmu-miR-669b-5p
- mmu-miR-3064-5p
- mmu-miR-129-5p
- mmu-miR-1896
- mmu-miR-129-1-3p
- mmu-miR-129-2-3p
- mmu-miR-3085-3p
- mmu-miR-3110-5p
- mmu-miR-5125
- mmu-miR-5101

microRNA set: Ccdc167
